# HP_NAIL_BITING

Organism: Homo sapiens
Source: MSigDB 2026.2.Hs, Human Phenotype Ontology

Nail-biting. Habitual biting of one's own fingernails. []

Members (5):
KICS2 NTRK1 PIDD1 RAI1 RFX7

Exact source: HP:0012170
